# Patent ductus arteriosus

Organism: Homo sapiens
Source: Enrichr library DisGeNET
Set type: genes associated with a disease
Resource: https://www.disgenet.org

Genes (250):
ABCC9, ACACA, ACE, ACTA2, ACTB, ADAMTS10, AFF4, AGT, AGTR1, AMER1, ANXA2, ARID1B, AXL, BCOR, BLZF1, BMAL1, BMS1, BRAF, BTRC, C20orf181, CCDC22, CCL2, CD14, CD24, CD96,
CDK4, CDKN2A, CEP120, CFTR, CHD7, CHRM3, CLOCK, COL11A2, COL6A3, CREBBP, CRY1, CRY2, CSF2, CSNK1E, CTLA4, CYP19A1, CYP1B1, CYP2B6, CYP2C18, CYP2C19, CYP2C9, CYP4F2, CYP4F3, DCK, DHCR7,
DLC1, DLEC1, DLL4, DPM1, DTNA, DVL3, DYM, DYNLL1, ECE1, EDN1, EDNRB, EGLN3, ELF4, EP300, ERBB2, ERBB3, ESCO2, FASN, FBN1, FBN2, FLNA, FOXA1, FOXA2, FOXC1, FOXC2,
FOXF1, FOXM1, FTO, G6PC3, GAS6, GATA6, GJA1, GJA5, GJA8, GLB1, GLI1, GPC3, GPC4, GSK3A, GSK3B, HGF, HMOX1, HOXD13, HPGD, HPGDS, ICMT, IGBP1, IGF1, IL4, ITGAM,
ITGB4, KAT6A, KAT6B, KCNA2, KCNH1, KCNJ8, KLF4, KRAS, LARS2, LEPQTL1, LGALS1, LGALS3, LMNA, MAP2K1, MAP3K7, MASP1, MATR3, MBL2, MBL3P, MEFV, MEGF8, MIR155, MIR21, MKS1, MMP7,
MRPS16, MSLN, MTA2, MTHFR, MUC1, MYCN, MYH11, MYH7, MYOCD, NEDD9, NFATC1, NFIX, NFKB1, NONO, NOS3, NOTCH2, NOTCH3, NPHP3, NPPA, NQO1, NSD1, NTNG1, NUCLEOLIN, PALD1, PALLD,
PARP1, PDA1, PDHX, PDX1, PER1, PER2, PEX1, PEX19, PGF, PHGDH, PIGN, PIGT, PIK3CA, PIK3CB, PIK3CD, PIK3CG, PLAC8, PLXND1, POLR1A, PPP1CB, PRDM6, PTF1A, PTGDS, PTGES, PTGIR,
PTGIS, PTGS2, PTPN11, QSOX1, RAB23, RAC1, RAF1, RBP4, RECK, ROCK1, RPL11, RPL5, SAMD9, SEL1L, SEMA3D, SEMA3E, SGSM3, SIX6, SLC16A3, SLC16A4, SLC25A24, SLC6A4, SLIT2, SMAD4, SMARCA1,
SMARCA4, SMOC1, SMPD2, SNRPB, SOX2, SOX9, SPECC1L, SPP1, SREBF1, SSRP1, STAT3, STRA6, TALDO1, TBX1, TBX4, TFAP2B, TGFBR1, TGFBR2, THOC6, TIPIN, TKT, TNF, TNFRSF10B, TNFSF10, TP53,
TP63, TPTEP2-CSNK1E, TRAF1, TRPM3, TRPM8, TSFM, UBE2C, UMPS, USP11, USP18, USP22, USP9X, VAV1, VEGFA, VPS33A, WDPCP, WEE1, XRCC1, XRCC2, ZEB1, ZEB2, ZHX2, ZIC3, ZMPSTE24, ZNF148
